microRNA: gga-miR-12293-3p
Species: Gallus gallus
Database: miRDB v6.0
Method: targets predicted by MirTarget, scored from 50 to 100; a score above 80 is most likely real

Predicted targets, score 80 to 90 (76):
- VAV3 (vav 3 guanine nucleotide exchange factor)
- CADM2 (cell adhesion molecule 2)
- CCDC6 (coiled-coil domain containing 6)
- DCLK1 (doublecortin like kinase 1)
- HNRNPA2B1 (heterogeneous nuclear ribonucleoprotein A2/B1)
- SMU1 (DNA replication regulator and spliceosomal factor)
- LOC771422 (transmembrane protein 151B-like)
- MAP1B (microtubule associated protein 1B)
- THAP5 (THAP domain containing 5)
- AAK1 (AP2 associated kinase 1)
- ZFAND5 (zinc finger AN1-type containing 5)
- KIAA1143 (KIAA1143)
- ARHGAP42 (Rho GTPase activating protein 42)
- GCNT4 (glucosaminyl (N-acetyl) transferase 4, core 2)
- SLC6A11 (solute carrier family 6 member 11)
- LAPTM4A (lysosomal protein transmembrane 4 alpha)
- RPS6KA5 (ribosomal protein S6 kinase A5)
- AP1AR (adaptor related protein complex 1 associated regulatory protein)
- CLCN6 (chloride voltage-gated channel 6)
- YWHAH (tyrosine 3-monooxygenase/tryptophan 5-monooxygenase activation protein eta)
- GLRB (glycine receptor beta)
- SACK1B (scaffolding CK1 anchoring protein B)
- PARN (poly(A)-specific ribonuclease)
- HCCS (holocytochrome c synthase)
- IFNKL1 (interferon kappa-like 1)
- MED26 (mediator complex subunit 26)
- KCNA6 (potassium voltage-gated channel subfamily A member 6)
- STXBP5 (syntaxin binding protein 5)
- MGAT4F (alpha-1,3-mannosyl-glycoprotein 4-beta-N-acetylglucosaminyltransferase F)
- SEC63 (SEC63 homolog, protein translocation regulator)
- TLL2 (tolloid-like 2)
- ESRP1 (epithelial splicing regulatory protein 1)
- PIK3R3 (phosphoinositide-3-kinase regulatory subunit 3)
- MAP3K9 (mitogen-activated protein kinase kinase kinase 9)
- PAN3 (poly(A) specific ribonuclease subunit PAN3)
- RORA (RAR related orphan receptor A)
- ASB3 (ankyrin repeat and SOCS box containing 3)
- COL5A2 (collagen type V alpha 2 chain)
- HACD2 (3-hydroxyacyl-CoA dehydratase 2)
- FREM1 (FRAS1 related extracellular matrix 1)
- TNFRSF13B (TNF receptor superfamily member 13B)
- XKR6 (XK related 6)
- COQ5 (coenzyme Q5, methyltransferase)
- ZNF608 (zinc finger protein 608)
- PANK2 (pantothenate kinase 2)
- NECAP1 (NECAP endocytosis associated 1)
- SERPINB6 (serpin peptidase inhibitor, clade B (ovalbumin), member 6)
- MON2 (MON2 homolog, regulator of endosome-to-Golgi trafficking)
- AGPAT3 (1-acylglycerol-3-phosphate O-acyltransferase 3)
- AGAP1 (ArfGAP with GTPase domain, ankyrin repeat and PH domain 1)
- GABRA4 (gamma-aminobutyric acid type A receptor alpha4 subunit)
- SLITRK1 (SLIT and NTRK like family member 1)
- C11orf97 (chromosome 11 open reading frame 97)
- FBXO22 (F-box protein 22)
- EIF4E (eukaryotic translation initiation factor 4E)
- CRLF1 (cytokine receptor like factor 1)
- DENND4A (DENN domain containing 4A)
- RGS9 (regulator of G-protein signaling 9)
- LOC107051846 (uncharacterized LOC107051846)
- CLK4 (CDC like kinase 4)
- PTDSS2 (phosphatidylserine synthase 2)
- CCSER1 (coiled-coil serine rich protein 1)
- KCTD12 (potassium channel tetramerization domain containing 12)
- CRAMP1 (cramped chromatin regulator homolog 1)
- UBE2E1 (ubiquitin conjugating enzyme E2 E1)
- RAB9A (RAB9A, member RAS oncogene family)
- LOC428870 (cytosolic phospholipase A2 epsilon-like)
- SLC19A3 (solute carrier family 19 member 3)
- KDSR (3-ketodihydrosphingosine reductase)
- HMGXB3 (HMG-box containing 3)
- FAM126B (family with sequence similarity 126 member B)
- ARMC1 (armadillo repeat containing 1)
- ZBTB44 (zinc finger and BTB domain containing 44)
- FUT9 (fucosyltransferase 9)
- RWDD3 (RWD domain containing 3)
- CCR6 (C-C motif chemokine receptor 6)

Predicted targets, score 90 to 100 (43):
ATG14, BEND4, BMPR2, BPTF, CBX3, CDIN1, CLCN4, CPE, CSF2RA, CSNK2A1, DSE, EPGN, ERCC6, ETFBKMT, ETFDH, F2R, FHIP2A, FLRT2, G2E3, GPR12, GRXCR1, HIC2, LMAN1L, LOC107056693, LYG3,
MAGT1, PARD6G, PINX1, PLAGL2, PPP1R15B, PRRG4, RBPJ, RERGL, SCAI, SIM2, SLC25A5, SLC38A2, SLMAP, SPTSSBL, ST3GAL3, STT3B, WDFY1, ZDHHC3

Transcript models since retired from RefSeq, score 80 or more (105):
- XM_003641234
- XM_003642768
- XM_004939408
- XM_004939409
- XM_004949075
- XM_004949076
- XM_004949132
- XM_004949695
- XM_015277887
- XM_015277890
- XM_015277891
- XM_015278741
- XM_015278744
- XM_015278755
- XM_015278762
- XM_015279844
- XM_015279846
- XM_015279847
- XM_015279848
- XM_015281248
- XM_015281249
- XM_015281322
- XM_015281327
- XM_015281331
- XM_015281793
- XM_015282170
- XM_015282176
- XM_015282413
- XM_015283376
- XM_015283743
- XM_015285084
- XM_015286401
- XM_015286402
- XM_015286403
- XM_015286404
- XM_015286405
- XM_015286406
- XM_015286407
- XM_015286408
- XM_015286409
- XM_015286410
- XM_015286411
- XM_015287126
- XM_015287364
- XM_015289202
- XM_015289203
- XM_015289465
- XM_015289467
- XM_015289468
- XM_015289726
- XM_015289820
- XM_015290985
- XM_015290986
- XM_015290990
- XM_015290991
- XM_015291765
- XM_015292248
- XM_015293018
- XM_015293019
- XM_015293020
- XM_015293022
- XM_015293023
- XM_015293025
- XM_015293026
- XM_015293027
- XM_015293028
- XM_015293030
- XM_015293032
- XM_015293033
- XM_015293034
- XM_015293035
- XM_015293036
- XM_015293037
- XM_015293038
- XM_015293039
- XM_015294250
- XM_015294530
- XM_015294779
- XM_015296458
- XM_015296596
- XM_015297336
- XM_015297337
- XM_015297596
- XM_015297598
- XM_015297602
- XM_015297607
- XM_015297617
- XM_015297628
- XM_015297639
- XM_015297646
- XM_015297649
- XM_015297657
- XM_015297661
- XM_015297663
- XM_015298684
- XM_015298685
- XM_015298686
- XM_015298687
- XM_015298688
- XM_015298689
- XM_015298690
- XM_015299233
- XM_416948
- XM_419777
- XM_425857
